# brachydactyly type E2

Organism: Homo sapiens
Source: Rat Genome Database disease ontology annotations
Evidence codes: IAGP association of genotype and phenotype

A characterized byautosomal dominant inheritance of short stature, tooth abnormalities, and short metacarpals and metatarsals that has material basis in heterozygous mutation in the PTHLH gene on chromosome 12p.

Genes annotated directly (1):
- PTHLH (parathyroid hormone like hormone): IAGP from ClinVar; IAGP from OMIM; IAGP from ClinVar PMID:25741868; 1 more

Identifier: DOID:0110976
Synonyms: BDE2; PTHLH-RELATED CONDITION
Parent terms: is a genetic disease; is a Congenital Foot Deformities; is a Congenital Hand Deformities; is a Growth Disorders; is a Brachydactyly, Type E
